Set: TG(22:4(7Z,10Z,13Z,16Z)/18:1(9Z)/22:5(4Z,7Z,10Z,13Z,16Z))
Species: Homo sapiens
Database: Harmonizome dataset HMDB Metabolites of Enzymes
Link: http://www.hmdb.ca/metabolites/HMDB54731
Set type: metabolite
Association: protein-metabolite associations by manual literature curation
Measurement: association by literature curation

Genes (34):
APOA1, APOA4, APOA5, APOB, APOC3, APOE, CD36, CEL, CES1, CETP, CPT1A, CPT1B, CPT2, DGAT1, DGAT2, LIPA, LIPC, LIPE, LIPF, LIPG, LPL, MGLL, MOGAT1, MOGAT2, MOGAT3,
MTTP, P4HB, PLB1, PNLIP, PNLIPRP1, PNLIPRP2, PNPLA3, PNPLA4, SLC27A1
